# Melanosome

Organism: Homo sapiens
Source: Harmonizome dataset COMPARTMENTS Text-mining Protein Localization Evidence Scores 2025
Set type: cellular component
Association: protein-cellular component associations from automated text-mining of biomedical literature
Measurement: association by text-mining

A tissue-specific, membrane-bounded cytoplasmic organelle within which melanin pigments are synthesized and stored. Melanosomes are synthesized in melanocyte cells. (Gene Ontology, GO_0042470)

Genes (1000):
TYR, TYRP1, DCT, MITF, MC1R, MLPH, RAB27A, SLC24A5, OCA2, SLC45A2, MYO5A, GPR143, RAB38, POMC, MLANA, HPS3, RAB32, HPS5, HPS4, HPS6, BLOC1S6, PARD3, LYST, BLOC1S3, SOX10,
MYRIP, KITLG, MYO7A, TPCN2, SYTL2, GPNMB, LRMDA, DTNBP1, KIT, MFSD12, MYO5C, RPE65, MYO5B, TRPM1, BRAF, AP3B1, KIF13A, EDN3, PAX3, SYTL4, EDNRB, ANKRD27, RAB27B, MREG, CREB1,
LAMP1, SYTL1, CD63, SYTL5, VAMP7, BLOC1S5, RAB11A, EDN1, SYTL3, TP53, BLOC1S2, BLOC1S1, BEST1, SNAPIN, RHOD, PRKACG, PRKACB, RAB5A, RAB8A, VPS33A, ATP7A, UNC13D, RLBP1, MYH14, RAB17,
CDKN2A, ABCA4, CTNNB1, RAB36, CD8A, LAMP2, AKT1, BACE2, HPS1, AP3D1, MPZ, SHROOM2, RAB6A, AGFG1, PIK3CA, MTOR, GAPDH, EEA1, RPH3A, PIK3CB, PIK3CG, CLSTN1, MCOLN3, RAB9A, RAB21,
RAB3A, MC5R, FGF7, RAB10, DNAH8, TGFB1, RAB1A, OPN3, PMCH, TFE3, RABIF, CTSD, KRT14, PRICKLE1, PXDN, PXDNL, DCTN1, RAB29, IFNG, EXPH5, RAB4A, NF1, ENO2, FBF1, BLOC1S4,
SLC35D3, ABCB5, RABGGTA, GNAQ, EGFR, RAB7A, IL6, TNF, IRF4, PTEN, OTX2, MCOLN1, TFRC, CD4, EGF, GNA11, KRT5, SGSM2, KIF5B, INS, TFEC, SOS1, CANX, BCL2, CTNS,
CD34, FOXD3, PAX6, BNC2, ERLN, TFEB, CTLA4, RAB3D, FLG2, PLEKHM2, RAB35, MYC, LEF1, IGF2R, MNT, ATG5, TFAP2A, CD274, FLG, FN1, ARMS2, KXD1, STAMBP, IL1B, TSG101,
SNAP23, HSPA4, FIG4, RAB22A, SYP, SYNGAP1, MCHR1, ATRN, ATP12A, CHML, RAB2A, PAH, TPCN1, ATP4A, STX11, CD68, CLCN7, MERTK, RAB31, IL2, STX12, ABCB6, RAB42, VPS4A, FZR1,
MADD, SERPINF1, AP3S1, TJP1, PRKCB, SOX9, MELTF, STX7, CDC42, VSX2, OSTM1, IL1A, TSPAN10, SDCBP, KRT7, SLC38A8, PIK3C3, GSK3B, VPS11, EWSR1, KIF3A, TGOLN2, CFH, RAB34, TBC1D10A,
CD9, KCNJ13, RILPL2, RAB14, ARL5B, CD81, SHH, POU3F2, NTRK1, DKK1, ATG7, SNCA, WIPI1, BECN1, ZNF395, SLC25A25, STAT3, VIPAS39, ARL8B, STX4, RAB25, RAB23, HSP90AA1, MMP9, HSPB3,
WNT3A, RAB5B, CXCL8, RDH5, VPS18, MMP1, SLC24A4, VPS33B, APP, PRAME, RAB18, CDK4, STX3, MAPK3, VAMP8, CRTC3, HIF1A, IL10, RUFY1, COQ2, USH1G, CDK2, PTPRC, LRAT, F2RL1,
MMP12, ADAMTS20, CALR, GLB1, SLC24A1, JUN, VAC14, KIF16B, USH1C, SRY, CSF2, RDH8, BORCS8, VTI1B, KRT20, SRC, KRT2, CRH, PDGFRA, FGF5, HLA-A, RAB7B, ANXA2, IVL, MIA,
HSP90AB1, TH, TERT, RAB3B, LOXL2, CCZ1B, CDH17, OPN5, RABGEF1, KIF3B, CASP3, FGF8, FGF9, SQSTM1, MAP1LC3B, CSPG4, CCL2, SYT7, RAB33A, FGF18, FGF10, RAB20, FSCN1, CTSS, KRT1,
FGF6, FGF17, HERC2, FGF3, FGF20, STX8, NGFR, FGF16, ARF3, CCND1, CTSB, TSC2, FGF22, ARF6, BORCS6, SPIRE2, RAB3IL1, OPTN, USH2A, KRT10, MMP2, HGS, SLTM, SOX2, WNT5A,
VPS35, NGF, MFN2, IL17F, RPH3AL, APOE, CALM3, FGF4, GNAT2, UVRAG, MAGEA1, OPN4, KRT15, SOX5, FGFR2, GOLPH3, CDH23, EXOC4, RAB3IP, HSPA8, VWF, HMOX1, SNAI2, CD44, C1QTNF5,
FURIN, MYO10, PRKD1, NFE2L2, CD82, FASLG, DCTN2, MGRN1, CRX, DYNC1LI1, JAK2, MC4R, CDH2, CD1B, RAB44, TBC1D20, MMP3, BMP4, SHROOM4, CALML4, WNT1, ERBB2, RAB13, BORCS7, EZR,
RAP2B, CTSK, CALML3, CALML5, MCOLN2, NFKB1, ESR1, KIFAP3, RAB40C, AP1S1, CALML6, MAP2K1, BBS1, STX19, ULK1, RPGR, RAB11FIP5, NCAM1, TBX2, TIMP3, CTSV, SCARB2, RHOA, KIF17, DEF8,
CD1C, WASHC5, FOXN1, CXCL10, CDPF1, KLC1, VPS29, GIPC1, PDCD1, BORCS5, RAB43, RBSN, NBEAL2, MAGEA3, CD1E, RNF7, S100B, POGLUT1, SIK2, ERBB3, CLIP1, SPIRE1, RACK1, ICAM1, RAB11FIP2,
KRT19, STXBP2, PCDH15, MC2R, IFNA1, ATP7B, VTN, GPX3, RAB40AL, PPARGC1A, TBC1D15, ADGRV1, CLRN1, CAV1, CIB2, EPG5, ANXA5, RAB26, HRAS, MON1A, CHGA, IL4, RNASE3, CLTC, EIF2AK3,
CYCS, POFUT1, RAB2B, RAB3C, ARF1, GPX2, RAB33B, GPX8, CD80, EXOC7, PTGS2, CD1D, MCAM, SMARCB1, BCO2, RAB5C, RASEF, DYNC1H1, IAPP, GLI2, FGF13, KLRK1, GPX5, VPS26A, ADAM10,
ADCY10, IGF1, CTAG1B, GPX7, PLEK, SLC2A4, GPX6, CEP290, SPG11, PLEK2, VPS39, GZMB, BHLHE22, SORT1, PI4K2A, RAB9B, KRT8, STX17, VPS16, USP6, VPS45, CLN3, SMPD1, PCNA, ATG12,
BACE1, MCHR2, TXN2, CD86, POU5F1, GOLGB1, B2M, LTK, SLCO6A1, CXCL12, METAP1, SLC16A8, PDGFRB, FRMD7, CLDN19, SNAI1, SNX1, GFAP, IGF1R, PRDM16, KRT18, KIF1A, FOXP3, RALY, NR2E3,
ASPSCR1, RPS6KA2, SLC7A11, LGALS3, STAT1, CXCR4, EDN2, RAB12, NPC1, TCHP, DSG1, PLCB4, RAB28, PECAM1, ERC1, ZEB1, NRG1, AP3S2, RAB15, CXCL9, VAMP3, SNX2, SMPD2, KLF4, DKK3,
AP1M2, EXOC6, KRT16, NRAS, PRKAR1A, MDM2, CD163, CXCL1, HNF1A, WIF1, RIMS4, AP1S2, C3, ADCY2, VAX2, TULP1, CXCR3, DENND5A, USF1, TCHH, CRTC1, KIF20A, BBS5, CPEB3, KLC3,
RPS6KA3, KDR, VAMP2, GBA1, JAK1, SIX3, APPL1, SNX27, HSPA5, BHLHE23, RRH, SFRP2, MMP14, SLC2A1, RCVRN, AP1B1, PSEN2, MAF, VTA1, SMARCA4, CNGA3, TLR4, ABCB8, RERE, CLTRN,
EXOC2, RAB24, PYROXD2, ALK, EIF1AX, RPS6KA1, LHX2, AXL, AGRP, MYO1A, LYSMD1, ATOX1, TGFB2, SH3BP4, SIRT1, RAB40A, RAB8B, RNASE2, CNGB3, CP, CLEC11A, REXO2, PTCH1, BCO1, CD99,
SLC45A4, RABEP1, MAGI1, KIF1C, PGR, STX6, WHRN, PLIN3, CTSL, VAMP4, ABCB1, SASH1, BBS7, DAB2, NOG, COMT, SNX17, PRDX1, XPA, TBC1D3, TNFRSF8, SOD1, NES, ATG4B, HSP90B1,
PRSS58, GOLGA2, TBC1D5, MAGED4, CPEB1, CDC16, VAX1, WASHC1, PRNP, CCL5, CLU, BAX, UBE3D, ATP6V0C, CALD1, DENND4B, SNX6, TBL1X, YKT6, PDE6C, ATM, GABARAPL2, HMGB1, RGS19, CEACAM5,
KIF3C, PDE6B, BMP6, SAC3D1, BBS2, ZIC1, DSTYK, IFNA2, PRL, CRYBA1, IL18, STX1A, MAGED4B, MT1E, TRPA1, ADCY1, LOX, CASP8, TBC1D16, CFB, CHMP4B, AP1S3, SLC30A3, ZBTB49, CD207,
PDCD6IP, NXNL1, KRT17, RAB1B, PSENEN, AP1M1, RAB37, RBP3, DICER1, PAX8, CD40, COMMD3, RAB3GAP1, ATG16L1, CIDEB, GABARAPL1, ALX3, WAS, NQO1, SDCBP2, MYO6, SLC4A5, OTX1, ZFYVE26, TLR3,
CASP14, DEFB103A, RDX, EDAR, SIX6, SOCS1, SMAD9, SCARB1, CRYBG1, SLC36A1, IFT88, RPS6KB1, WNT11, XBP1, FYCO1, TRPM7, LGALS4, ADAM17, CD59, NNT, ATP6V1B2, LRRK2, MAPK1, SEC22B, LACC1,
TLR2, SLC9A7, PKM, TG, MB, GLO1, SSX2, TMC6, SEPTIN4, PTK2, MYH9, KEAP1, GPR137B, KIF13B, PSMD5, CD83, ELOVL4, KRT9, RAB19, MYO1B, LGI3, CX3CR1, EFEMP1, AP3M1, S100A4,
RRAGD, OSBP, CYSLTR2, OPN1SW, RAB39A, PLG, FOS, BDNF, GSTM1, ETS1, SLC25A5, YAP1, FOXO3, GRM5, PRPH2, ZEB2, LAG3, CD28, RET, OR2A4, BRD10, CD99L2, COL18A1, WNT2B, TGFBR2,
MAPK8, FLOT1, RAB6B, SLC45A1, NEFL, EXOC3, MYOG, FAM204A, COL1A2, PINK1, ABCG2, PROM1, AP1AR, NPY, RUSC1, SLC67A2, TUBB3, RIPK2, MAPK8IP3, BMAL1, MAP1B, PLD2, ADAR, MAP1LC3A, GSR,
IFNA10, BIRC7, HAVCR2, PPARG, SOX6, ATP6V1F, NINL, GRIPAP1, AP3M2, TRPV2, ADRB2, TKFC, PTPN22, ITGAM, AIF1, KRT71, SERPINE2, ESR2, CLEC12B, MGAM, SOD2, GSN, IL13, BBS4, PRKCA,
COL17A1, RAB39B, GLI1, SMPD3, ADCY9, CSF1R, CDK1, CCN2, BCL2L1, FRZB, STXBP1, TLR7, PTGER3, NUAK1, NOTCH1, NR4A3, RILPL1, RHEB, BIRC5, VPS4B, GPX4, MFGE8, VAT1, NANOG, CA9,
DYNLL1, VDAC1, ARG2, ANXA1, ITGB1, PTGER4, CSF3, PSEN1, PAX7, CXCL16, SYT1, TLR9, OCRL, EPS15, PTGER1, LYSMD2, HSPA1B, AHR, MFN1, ZFYVE27, UNC13B, IFNA8, GRM1, THY1, PAX2,
CLTCL1, MYCN, PMEL, VIM, TIMP1, PI3, F2R, NTSR1, VEGFC, SLC30A2, EDNRA, MSN, MAP1S, RDH12, TSPAN18, IFNA4, ITGAX, SOX18, RB1CC1, IFNA13, ATP6V1H, FZD4, STAM, IGFBP7, VPS36,
IQGAP1, DRD2, CMC2, CCR2, OCLN, GDI2, DNAJB1, IFNA16, IFNA21, RAPGEF4, IFNA7, IGF2, IFNA14, RAPGEF3, IFNA6, GCC2, QPCT, LRTOMT, IFNA5, IL15, TMEM138, SLC18A2, CNTF, ARRB2, ZIC2,
SMAD2, RALA, CD47, CFTR, GPC1, PDCD1LG2, NT5E, EPHA2, SDC1, NPC2, NONO, TSC1, FGFR1, PDLIM7, HGD, DNM1L, CYP4V2, RDH11, OGA, CRTC2, CCDC93, GGA3, HCLS1, NBR1, PDZK1

Link: http://amigo.geneontology.org/amigo/term/GO:0042470
